Gene list: High Grade Lymphoma (Neoplasm)
Species: Homo sapiens
Database: Harmonizome dataset DisGeNET Gene-Disease Associations
Link: https://www.disgenet.org/browser/0/1/0/C0079740
Set type: disease
Association: gene-disease associations curated from genetic association studies
Measurement: genetic association by data aggregation from genome-wide association and other genetic association studies

Genes (59):
ACSBG1, BCL10, BCL2, BCL6, BHMT, CASP10, CBS, CCND1, CD19, CD22, CD79A, CDC25A, CDH1, CDH13, CDKN2A, CHEK2, CLEC4D, CSF2, CSF3, CTLA4, CYP2E1, DCTN6, EPHX1, FH, FPGS,
GAPDH, HLA-DRB1, HLA-G, HYAL2, IFI27, IFNA2, IGH, IL10, MME, MMP9, MTHFR, MYC, NEDD9, NFKB1, PRF1, PSMD9, RAD54B, RAD54L, RAPH1, RTEL1, SCYL1, SHMT1, SMUG1, SPN, TFRC,
TICAM2, TIMP1, TMED7, TMED7-TICAM2, TNFRSF8, TP53, TYMS, YY1, ZNRD2
